Transcription factor: ZNF35 (zinc finger protein 35)
Species: Homo sapiens
Database: ChEA3 tissue library, hematopoietic
Content: genes co-expressed with the factor in samples of this tissue

Co-expressed genes (300):
RP11-160C18.4, OR51J1, BNIP3P18, RP4-635A23.4, EEF1E1P1, RPS4XP18, PRELID3BP10, RP4-566D2.1, SLC38A1, NPM1P47, PRELID3B, BNIP3P13, RPL23AP56, ASB17, UBE2V2P1, RP11-345I18.6, CEP72, CTD-3030D20.1, AC012493.1, RP11-478B9.2, RPL36AP55, MRPS16P2, RP11-227H15.7, RP11-389C8.1, SNRNP25,
RP11-1006G14.3, KCTD9P2, RPL18AP8, CTD-2311A18.1, CTA-246H3.11, RPS2P32, SNRPEP7, CYRIB, SMU1, CTD-2158P22.4, AKIRIN2, SMIM1, RP11-545E8.1, PET117, ACTG1P4, HIC1, RP1-273G13.2, BCL2A1, KRT18P1, RP11-643A5.1, AC062016.3, RPS26P24, C1DP4, AC010095.6, SERPINA6,
UPF3AP3, RP1-15D7.1, RP1-20N2.7, ACSM1, SULT1C2P2, RP11-416L21.1, HMGB1P15, TINAG, DYNLT4, KLF17P2, RPSAP65, RP11-510I21.1, OR10A3, RP11-331N16.1, CIB4, E2F6P3, COX6A1P2, MLKL, RP3-522D1.2, NDUFA3P3, RPL30P5, ACTG1P1, PRELID3BP3, TPT1P3, NPM1P10,
PGAM4P2, OR4K11P, MTND2P11, OR10G9, GOLGA8K, HSPE1P9, RP13-36G14.3, B3GAT3, RP11-699A7.1, LGALS9DP, RP11-142I2.1, TAF7, NUP37, RP3-477M7.6, RP11-266L9.3, AC005588.2, LA16C-60G3.5, DNAJC3, DNAJC25, CD40LG, IFI27L2, RRP1B, GMPPB, MRPS16, PPP1CA,
RALA, RP11-53I6.1, RP11-3J10.7, TUBBP8, CTD-3105H18.16, RPL19P20, TPT1P1, AC005077.14, STRN, BSDC1, PAQR6, NCAPGP2, SNAPC4, RP11-14K2.1, NUDT21, CFAP119, RP1-273G13.1, AC021016.7, SLC31A1, RP11-557F20.2, SUB1P3, SEPTIN7P5, IMPDH1P6, MTCO1P53, BTF3P11,
RP11-66N5.2, RBPJL, C1QBP, CTD-2287O16.1, PLGRKT, RP11-115A15.2, RP11-45P15.2, RNF113A, RP11-110J1.2, ERO1A, RP1-261G23.4, RWDD4P1, KB-1683C8.1, GAPDHP45, RP11-397G5.2, CHCHD1, EPS8L1, RP11-526D8.7, ACTG1P15, RP11-156G14.6, RP11-574K11.31, COX6A1, ZNF646, COX6B1P4, CDK18,
KCNK4, PDCD7, RP3-445O10.1, RFK, PTEN, DRAP1, NME1, HMGB1P13, MRPL55, CTD-2161E19.1, H3P36, RALBP1, RP11-507D14.4, APRT, NPM1P41, DUSP23, RP11-692N5.2, COQ4, IFT27, DAP3, NDUFB3, RPL12P40, GAPDHP25, KB-1562D12.2, MTCO3P11,
INTS11, EIF5AP2, ZNF398, UBA52P6, RPL24P7, RP11-424C20.2, RNF44, CHCHD3P3, AC009263.2, RP11-5P18.1, RP11-140C5.3, RP11-255I10.1, USP17L23, RPS4XP20, NCKAP5L, RP3-399J4.2, DHX9P1, SLC41A3, RP11-330M2.4, AKR1B1P8, ST13P10, MRPS36P1, MRPL28, ZC3H12A, LL0XNC01-221F2.2,
SNRPEP2, RP11-94D20.1, HMGB1P26, RP11-112N23.1, CTD-2369P2.12, SNRPEP5, IFIT1B, LSM10, CLUHP4, RPL21P23, PRPF18, GAPDHP74, IPO8, SMC5, HMGB1P16, CASP1, RP11-359H3.1, PHF20L1, RP11-552O4.2, IER5, MAP3K8, RPS11P1, MIA2, WIPF3, SERBP1P3,
PPIAP1, SNRPEP4, LRRC3B, BMP8B, RP11-5P22.1, ARMCX5, RP11-12M9.3, CDX4, CLUHP10, KIAA1191, PTPDC1, RPS4XP2, NPM1P24, RPL13AP2, TTC23L, RPL21P109, MTND2P13, ZNF443, KARS1P1, RP11-480N24.4, USP9X, ENPP4, RSL1D1, RPL13P12, SETP14,
PCNPP3, VDAC2P3, AC006445.7, UNC13B, EPHA3, OR2AQ1P, RPS26P55, RARRES2P1, FABP5P11, TWF1, ATP5ME, KCNJ16, RWDD4, ATP5PBP3, HSPA8P19, BMS1P3, PCDHGA8, RP11-529I21.2, BMS1P19, ZBTB46, RP11-413E6.11, GPR142, RP11-274B21.1, AC073264.10, BTF3P5,
TIPRL, MAN1A2, DUSP10, FADD, AL022237.3, TCP11L2, VDAC1P4, ASIC1, RPL5P4, HNRNPA1P42, MVB12A, LSM12, NOP2, ZMYND15, C10orf143, RPS15AP10, OXSR1, RPL23AP89, RP11-408P14.1, ZNRD2, DCDC2C, HINT1, CH507-396I9.7, REN, CLCF1
